abnormality of sodium homeostasis
Homo sapiens, Harmonizome dataset GWASdb SNP-Phenotype Associations

An abnormal concentration of sodium. (Human Phenotype Ontology, HP_0010931)

Link: http://jjwanglab.org/gwasdb/gwasdb2/gwasdb2/go_trait/HP:0010931
Set type: phenotype
Association: gene-phenotype associations by manual GWAS curation
Measurement: genetic association by data aggregation from genome-wide association and other genetic association studies

Genes (20):
NFIB, AK5, PKD1L1, NPAS2, CHN2, LARGE1, COL28A1, ANO2, NTN1, ING3, TMX4, MUCL3, TSPYL6, PLA2G4E, ITGA1, CCDC59, METTL25, SHB, KCNN3, CSMD1
